# regulation of endopeptidase activity

Organism: Homo sapiens
Source: Harmonizome dataset GO Biological Process Annotations 2025
Set type: biological process
Association: gene-biological process associations from curated gene annotations
Measurement: association by literature curation

Any process that modulates the frequency, rate or extent of endopeptidase activity, the endohydrolysis of peptide bonds within proteins. (Gene Ontology, GO_0052548)

Genes (21):
- A2ML1 (alpha-2-macroglobulin like 1)
- CRB2 (crumbs cell polarity complex component 2)
- FETUB (fetuin B)
- FURIN (furin, paired basic amino acid cleaving enzyme)
- GAPDH (glyceraldehyde-3-phosphate dehydrogenase)
- NRDC (nardilysin convertase)
- PRELID1 (PRELI domain containing 1)
- PSENEN (presenilin enhancer, gamma-secretase subunit)
- SERPINB1 (serpin family B member 1)
- SERPINB13 (serpin family B member 13)
- SERPINB3 (serpin family B member 3)
- SERPINB6 (serpin family B member 6)
- SERPINB8 (serpin family B member 8)
- SERPINB9 (serpin family B member 9)
- SERPINE1 (serpin family E member 1)
- SPOCK1 (SPARC (osteonectin), cwcv and kazal like domains proteoglycan 1)
- SPOCK2 (SPARC (osteonectin), cwcv and kazal like domains proteoglycan 2)
- SPOCK3 (SPARC (osteonectin), cwcv and kazal like domains proteoglycan 3)
- TIMP1 (TIMP metallopeptidase inhibitor 1)
- VSIR (V-set immunoregulatory receptor)
- VTN (vitronectin)

Link: http://amigo.geneontology.org/amigo/term/GO:0052548
